# nucleoside triphosphate diphosphatase activity

Organism: Caenorhabditis elegans
Source: Gene Ontology annotations
Aspect: molecular function
Evidence codes: IBA biological aspect of ancestor; IEA electronic annotation

Catalysis of the reaction: a nucleoside triphosphate + H2O = a nucleotide + H+ + diphosphate.

Genes annotated directly (2):
- dod-18 (Nucleotide PPase): enables, IEA; IBA
- hap-1 (Inosine triphosphate pyrophosphatase): enables, IEA

Identifier: GO:0047429
Synonyms: nucleoside-triphosphate diphosphatase activity; nucleoside-triphosphate diphosphohydrolase activity; nucleoside-triphosphate pyrophosphatase activity
Parent terms: is a pyrophosphatase activity
Child terms with annotated genes: dITP diphosphatase activity (1); ITP diphosphatase activity (1); XTP diphosphatase activity (1)
